Organism: Homo sapiens
Source: Enrichr library huMAP
Set type: proteins that physically interact with the named protein or belong to its complex
Resource: http://proteincomplexes.org/

Genes (27):
- DDX21 (DExD-box helicase 21)
- DDX24 (DEAD-box helicase 24)
- DDX27 (DEAD-box helicase 27)
- DDX31 (DEAD-box helicase 31)
- DHX30 (DExH-box helicase 30)
- EBNA1BP2 (EBNA1 binding protein 2)
- FTSJ3 (FtsJ RNA 2'-O-methyltransferase 3)
- GNL3 (G protein nucleolar 3)
- GTPBP4 (GTP binding protein 4)
- LARP1 (La ribonucleoprotein 1, translational regulator)
- LYAR (Ly1 antibody reactive)
- MRTO4 (MRT4 homolog, ribosome maturation factor)
- MYBBP1A (MYB binding protein 1a)
- NOC4L (nucleolar complex associated 4 homolog)
- NOP16 (NOP16 nucleolar protein)
- NOP56 (NOP56 ribonucleoprotein)
- PES1 (pescadillo ribosomal biogenesis factor 1)
- RBM28 (RNA binding motif protein 28)
- RPL17 (ribosomal protein L17)
- RPL26 (ribosomal protein L26)
- RPL26L1 (ribosomal protein L26 like 1)
- RPL36A (ribosomal protein L36a)
- RPS24 (ribosomal protein S24)
- RPS5 (ribosomal protein S5)
- RRP1B (ribosomal RNA processing 1B)
- STAU2 (staufen double-stranded RNA binding protein 2)
- TSR1 (TSR1 ribosome maturation factor)

Set: YTHDC2
